radiation induced germ cell apoptosis resistant
Caenorhabditis elegans, WormBase phenotype annotations

Programmed cell death of germ cells caused by exposure to ionizing energy occurs to a lesser extent than it does in control animals.

Identifier: WBPhenotype:0002541
Parent terms: is a radiation induced germ cell apoptosis variant

Genes whose perturbation gives this phenotype (19):
- ced-13 (uncharacterized protein): (allele) WBPaper00024937
- ced-3 (Cell death protein 3 subunit p17): (allele) WBPaper00032243; (RNAi) WBPaper00004952
- ced-4 (Cell death protein 4): (allele) WBPaper00032243; (RNAi) WBPaper00004952
- ced-9 (Apoptosis regulator ced-9): (allele) WBPaper00032243
- cep-1 (Transcription factor cep-1): (allele) WBPaper00032356; (RNAi) WBPaper00041257; (RNAi) WBPaper00004952
- daf-2 (Insulin-like receptor subunit beta;Protein kinase domain-containing protein;receptor protein-tyrosine kinase): (allele) WBPaper00041495
- eel-1 (HECT-type E3 ubiquitin transferase): (RNAi) WBPaper00042193
- F45H10.2 (Cytochrome b-c1 complex subunit 8): (RNAi) WBPaper00041257
- garr-1 (putative H/ACA ribonucleoprotein complex subunit 1-like protein): (RNAi) WBPaper00041257
- hyl-1 (Ceramide synthase hyl-1;TLC domain-containing protein): (allele) WBPaper00032243
- ing-3 (Inhibitor of growth protein): (allele) WBPaper00032356
- inx-5 (Innexin-5): (allele) WBPaper00024937
- lagr-1 (putative ceramide synthase lagr-1): (allele) WBPaper00032243
- pdk-1 (3-phosphoinositide-dependent protein kinase 1): (allele) WBPaper00041495
- pro-2 (Nucleolar complex protein 2 homolog): (allele) WBPaper00044530
- rpoa-2 (DNA-directed RNA polymerase I subunit RPA2 homolog): (allele) WBPaper00044530
- ubh-2 (Ubiquitin carboxyl-terminal hydrolase): (RNAi) WBPaper00042193
- ubh-3 (Ubiquitin carboxyl-terminal hydrolase): (RNAi) WBPaper00042193
- W04D2.4 (C2H2-type domain-containing protein): (allele) WBPaper00024937
